Organism: Homo sapiens
Source: Enrichr library PheWeb 2019
Set type: genes mapped to variants associated with a trait
Resource: http://pheweb.sph.umich.edu/

Genes (25):
DNAJB6, GFOD1, ANKRD7, ST3GAL5, IRX3, HNRNPH2, BTK, NCR3, SYNE1, OAZ2, EIF2AK4, PHF14, PNPLA3, NR2F1, TIMM8A, HS6ST1, PKN3, RP11-723G8.2, FMR1, SRP14, NCALD, RAB28, PGGHG, POLR1A, RBFOX3

Set: Esophageal bleeding (varices/hemorrhage)
